Relations of Homo sapiens ZNF106 in curated interaction databases, through Pathway Commons

ZNF106 interacts with ABTB2 (BioGRID) [PMID 33961781]; APC (IntAct/BioGRID) [PMID 20936779]; CAPZA2 (IntAct/BioGRID) [PMID 26496610]; CCND1 (BioGRID) [PMID 21654808]; CFAP418 (IntAct) [PMID 36233334]; CLEC11A (IntAct/BioGRID) [PMID 26186194, 28514442, 33961781]; CREBBP (BioGRID) [PMID 28680062, 32238831]; CSNK2A2 (IntAct/BioGRID) [PMID 26186194, 28514442, 33961781]; CSNK2B (BioGRID) [PMID 33961781]; DHX40 (BioGRID) [PMID 34079125]; E2F4 (BioGRID) [PMID 35253629]; EEF1D (IntAct) [PMID 20195357]; EGLN3 (IntAct/BioGRID) [PMID 26972000]; EMG1 (BioGRID) [PMID 33961781]; EP300 (BioGRID) [PMID 32238831]; ESR2 (BioGRID) [PMID 29509190]; EXOSC10 (BioGRID) [PMID 29395067]; EXOSC9 (IntAct/BioGRID) [PMID 26496610]; FBXL5 (IntAct/BioGRID) [PMID 28514442, 33961781]; FBXO38 (BioGRID) [PMID 30804394]; FHL2 (BioGRID) [PMID 33961781]; GAK (IntAct/BioGRID) [PMID 26496610]; GTSE1 (IntAct/BioGRID) [PMID 26496610]; H4C1 (BioGRID) [PMID 30804502]; H4C11 (BioGRID) [PMID 30804502].
ZNF106 interacts with H4C12 (BioGRID) [PMID 30804502]; H4C13 (BioGRID) [PMID 30804502]; H4C14 (BioGRID) [PMID 30804502]; H4C15 (BioGRID) [PMID 30804502]; H4C16 (BioGRID) [PMID 30804502]; H4C2 (BioGRID) [PMID 30804502]; H4C3 (BioGRID) [PMID 30804502]; H4C4 (BioGRID) [PMID 30804502]; H4C5 (BioGRID) [PMID 30804502]; H4C6 (BioGRID) [PMID 30804502]; H4C8 (BioGRID) [PMID 30804502]; H4C9 (BioGRID) [PMID 30804502]; ILF3 (BioGRID) [PMID 29395067]; KIF20A (BioGRID) [PMID 31586073]; KIF21A (IntAct/BioGRID) [PMID 26496610]; KLHL40 (IntAct/BioGRID) [PMID 28514442, 33961781]; KNOP1 (IntAct/BioGRID) [PMID 28514442, 33961781]; MATR3 (IntAct/BioGRID) [PMID 26496610]; MDC1 (IntAct/BioGRID) [PMID 29656893]; MIR138-2 (BioGRID) [PMID 28431233]; MIR21 (BioGRID) [PMID 28431233]; MIR93 (BioGRID) [PMID 28431233]; MIRLET7I (BioGRID) [PMID 28431233]; MKI67 (IntAct/BioGRID) [PMID 26949251]; MPHOSPH6 (BioGRID) [PMID 33961781].
ZNF106 interacts with MYC (IntAct/BioGRID) [PMID 21150319, 36424410]; MYCN (BioGRID) [PMID 35013218]; NEURL4 (IntAct) [PMID 29426014]; NIFK (BioGRID) [PMID 34079125]; NOP56 (BioGRID) [PMID 34079125]; NXF1 (BioGRID) [PMID 22658674, 29395067]; NXF2 (IntAct/BioGRID) [PMID 28514442, 33961781]; NXF2B (IntAct/BioGRID) [PMID 28514442, 33961781]; PARP1 (BioGRID) [PMID 34079125]; PCNA (IntAct) [PMID 26030842]; PLOD1 (IntAct/BioGRID) [PMID 28514442, 33961781]; PML (BioGRID) [PMID 34795231]; POLR1E (BioGRID) [PMID 34079125]; POLR1G (BioGRID) [PMID 34079125]; PPP1CB (IntAct/BioGRID) [PMID 26496610]; RNF4 (BioGRID) [PMID 29180619]; RPL31 (BioGRID) [PMID 34079125]; RPS24 (BioGRID) [PMID 34079125]; RPS6 (BioGRID) [PMID 34079125]; SEPTIN9 (BioGRID) [PMID 30975701]; SKIL (BIND/IntAct/BioGRID) [PMID 15231748]; SLX4 (BioGRID) [PMID 37071664]; SLX9 (BioGRID) [PMID 34780483]; SMAD2 (IntAct) [PMID 20195357]; SMARCD1 (IntAct/BioGRID) [PMID 34591612].
ZNF106 interacts with SMG7 (BioGRID) [PMID 29395067]; STAMBPL1 (IntAct/BioGRID) [PMID 28514442, 33961781]; SUMO1 (IntAct) [PMID 17000644]; SUMO3 (IntAct) [PMID 17000644]; SUPT5H (BioGRID) [PMID 29395067]; TIPARP (BioGRID) [PMID 35439318]; TOLLIP (BioGRID) [PMID 33545068]; TP53BP1 (IntAct) [PMID 29656893]; TRIM50 (BioGRID) [PMID 28431233]; UBE2I (IntAct/BioGRID) [PMID 20936779]; VIRMA (BioGRID) [PMID 29507755]; WNK1 (BioGRID) [PMID 20936779]; XRN2 (BioGRID) [PMID 29395067]; YWHAB (IntAct/BioGRID) [PMID 36931259]; YWHAE (IntAct/BioGRID) [PMID 36931259]; YWHAG (IntAct/BioGRID) [PMID 36931259]; YWHAH (IntAct/BioGRID) [PMID 36931259]; YWHAQ (IntAct/BioGRID) [PMID 36931259]; ZNF330 (BioGRID) [PMID 34079125].